# N6-(1,2-dicarboxyethyl)AMP AMP-lyase (fumarate-forming) activity

Organism: Candida tropicalis MYA-3404
Source: Gene Ontology annotations
Aspect: molecular function
Evidence codes: IEA electronic annotation

Catalysis of the reaction: N6-(1,2-dicarboxyethyl)AMP = fumarate + AMP.

Genes annotated directly (1):
- ADE13 (adenylosuccinase): enables, IEA

Identifier: GO:0004018
Parent terms: is a amidine-lyase activity
